Organism: Mus musculus
Source: DIANA-TarBase v9

Targets supported by HITS-CLIP (2):
Msn Tmem248

microRNA: mmu-miR-7243-5p
